Vasopressin
Homo sapiens, Harmonizome dataset HMDB Metabolites of Enzymes

A family of cyclic nonapeptide hormones found in most mammals. Synthesised in the hypothalamus and stored in the post-pituitary, vasopressins play a key role in homeostasis, particularly in regulating the body's water content. Together with the similar neuropeptide oxytocin, they are believed to influence social cognition and behaviour. (Chemical Entities of Biological Interest Ontology, CHEBI_9937)

Link: http://www.hmdb.ca/metabolites/HMDB01980
Set type: metabolite
Association: protein-metabolite associations by manual literature curation
Measurement: association by literature curation

Genes (7):
OXTR, AVPR1A, AVPR2, NPSR1, CUL5, LNPEP, AVPR1B
